negative regulation of cardiac muscle cell proliferation
Sus scrofa, Gene Ontology annotations

Any process that stops, prevents, or reduces the frequency, rate or extent of cardiac muscle cell proliferation.

Identifier: GO:0060044
Synonyms: negative regulation of heart muscle cell proliferation
Parent terms: is a negative regulation of cell population proliferation; is a negative regulation of cardiac muscle tissue growth; is a regulation of cardiac muscle cell proliferation
Regulates: negatively regulates cardiac muscle cell proliferation
Aspect: biological process
Evidence codes: IEA electronic annotation

Genes annotated directly (2):
- RBP4 (retinol binding protein 4): involved in, IEA
- TBX5 (T-box transcription factor 5): involved in, IEA
